Organism: Canis lupus familiaris
Source: Gene Ontology annotations
Aspect: molecular function
Evidence codes: IBA biological aspect of ancestor; IEA electronic annotation

Genes annotated directly (2):
- CMTR1: enables, IEA
- CMTR2: enables, IBA; IEA

GO term: methyltransferase cap1 activity
Catalysis of the reaction: a 5'-end (N(7)-methyl 5'-triphosphoguanosine)-ribonucleoside in mRNA or snRNA + S-adenosyl-L-methionine = a 5'-end (N(7)-methyl 5'-triphosphoguanosine)-(2'-O-methyl-ribonucleoside) in mRNA or snRNA + S-adenosyl-L-homocysteine + H+. This activity catalyzes the methylation of the ribose on the first transcribed nucleotide of mRNAs and snRNAs.
Identifier: GO:0004483
Parent terms: is a O-methyltransferase activity; is a RNA methyltransferase activity
